# rRNA processing

Organism: Homo sapiens
Source: miEAA, miRPathDB GO Biological process mature

microRNAs (6):
hsa-let-7b-5p, hsa-miR-100-5p, hsa-miR-16-5p, hsa-miR-30a-5p, hsa-miR-331-3p, hsa-miR-652-3p
